Organism: Mus musculus
Source: singleCellBase
Tissue: Small intestine

Markers, PMID 33207209 (7):
Batf3, Cd24a, Cd8a, Clec9a, Id2, Irf8, Xcr1

Markers, PMID 33207209 (7):
- Clec4a4 (C-type lectin domain family 4, member a4)
- Irf4 (interferon regulatory factor 4)
- Klf4 (Kruppel-like transcription factor 4 (gut))
- Mgl2 (macrophage galactose N-acetyl-galactosamine specific lectin 2)
- Notch2 (notch 2)
- Rbpj (recombination signal binding protein for immunoglobulin kappa J region)
- Sirpa (signal-regulatory protein alpha)

Cell type: Dendritic cells, Small intestine
Subtypes: CDC1; CDC2
Papers: Group 3 Innate Lymphoid Cells Program a Distinct Subset of IL-22BP-Producing Dendritic Cells Demarcating Solitary Intestinal Lymphoid Tissues
